Set: abnormality of the atrial septum
Species: Homo sapiens
Database: Harmonizome dataset HPO Gene-Disease Associations
Description: An abnormality of the interatrial septum. (Human Phenotype Ontology, HP_0011994)
Link: http://compbio.charite.de/hpoweb/showterm?id=HP:0011994
Set type: phenotype
Association: gene-phenotype associations by mapping disease genes to disease phenotypes
Measurement: association by data aggregation

Genes (186):
ABCD4, ACTC1, ADAMTSL2, ADK, AGGF1, AMER1, ANK1, ARHGAP31, ARVCF, ASXL1, ATIC, ATP6V0A2, B3GALT6, B3GAT3, B3GLCT, BAZ1B, BCOR, BCR, BMP2, BPNT2, BRAF, BRCA2, BRIP1, BUB1, BUB1B,
BUB3, CACNA1D, CCBE1, CCDC22, CEP290, CEP57, CHD7, CHRM3, CHST14, CLIP2, COL11A1, COMT, COX7B, CREBBP, CRKL, CTCF, DHCR7, DNMT3A, DSE, ECE1, EFTUD2, ELN, EOGT, ERCC4, ESCO2,
EVC, EVC2, FANCA, FANCB, FANCC, FANCD2, FANCE, FANCF, FANCG, FANCI, FANCL, FANCM, FBN1, FBN2, FGFR2, FGFR3, FKTN, FLNB, FOXC1, FOXF1, G6PC3, GATA4, GATA6, GDF1, GJA1,
GP1BB, GPC3, GPC4, GPC6, GTF2I, GTF2IRD1, HCCS, HDAC8, HIRA, HRAS, HSPG2, IRX5, JAG1, KANSL1, KAT6B, KDM6A, KIF11, KMT2D, KRAS, LETM1, LIMK1, LMNA, LTBP4, MAP2K1, MAP2K2,
MAPK1, MED12, MEGF8, MEIS2, MKKS, MMP14, MMP2, MPST, MYH6, MYH7, NAA10, NEK1, NELFA, NF1, NFIX, NIPBL, NKX2-5, NODAL, NOTCH2, NPHP3, NSD1, NSD2, NSDHL, PALB2, PAX3,
PCNT, PHGDH, PIGA, PIGN, PIGO, PIK3R2, PQBP1, PTF1A, PTPN11, RAB23, RAD21, RAD51C, RAF1, RBM10, RBM8A, RFC2, RIT1, RNU4ATAC, ROR2, RPL5, RPS19, SALL1, SALL4, SEMA3E, SETBP1,
SH2B1, SHOC2, SLC19A2, SLC29A3, SLX4, SMC1A, SMC3, SMN1, SRCAP, STAMBP, STK4, STRA6, STRADA, TBL2, TBX1, TBX2, TBX20, TBX22, TBX4, TBX5, TGFBR1, TGFBR2, TLL1, TMCO1, TSFM,
UBE3B, UBR1, UFD1, UMPS, UPF3B, VPS33B, WASHC5, WT1, ZDHHC9, ZEB2, ZMPSTE24
